Organism: Homo sapiens
Source: Harmonizome dataset DISEASES Text-mining Gene-Disease Association Evidence Scores
Set type: disease
Association: gene-disease associations from automated text-mining of biomedical literature
Measurement: association by text-mining

Genes (27):
CTSK, PCP2, HRAS, CTSS, TFEC, EDARADD, ECM1, CLCN7, TCIRG1, TFEB, TSKU, WNT10A, SLC7A11, CALCR, IL6R, CALCA, IGF1, MITF, BGLAP, CA2, COL1A1, LAP3, ACP3, COL1A2, ALPG,
ALPP, ALPL

Set: pycnodysostosis
An osteochondrodysplasia that has_material_basis_in a mutation in the CTSK gene which results_in dwarfism, brittle bones, osteopetrosis, shortening of the distal phalanges. (Human Disease Ontology, DOID_0080038)
